# cardiac atrium morphogenesis (GO:0003209)

Organism: Mus musculus
Source: miEAA, GO Annotations indirect mature

microRNAs (23):
mmu-miR-139-5p, mmu-miR-146a-3p, mmu-miR-146a-5p, mmu-miR-146b-5p, mmu-miR-15a-5p, mmu-miR-17-5p, mmu-miR-181a-5p, mmu-miR-1927, mmu-miR-19b-3p, mmu-miR-20a-5p, mmu-miR-26a-5p, mmu-miR-297a-5p, mmu-miR-301b-3p, mmu-miR-324-3p, mmu-miR-340-5p, mmu-miR-34a-3p, mmu-miR-34a-5p, mmu-miR-34c-5p, mmu-miR-380-3p, mmu-miR-425-5p, mmu-miR-758-3p, mmu-miR-9-5p, mmu-miR-92a-3p
